Organism: Homo sapiens
Source: DIANA-TarBase v9

Targets supported by Luciferase Reporter Assay (4):
ACVR2A, GAD1, POU2F1, TET2

Targets supported by PAR-CLIP (219):
CHEK1, RBM12, VPS13D, ZNF8, ZNF280B, METTL9, RNF111, CGGBP1, RBBP7, DCP2, ATP6V1A, QSER1, REXO1, SOX4, DPYSL5, PDIK1L, RBFOX2, FOXN2, SLC38A1, FZD8, RPLP1, ACVR2B, CWC22, AKT3, INIP,
SMIM15, ADAR, BBX, TMBIM6, CALU, EMP2, NAA10, KHNYN, NACC1, SCAND3, NSD1, CCSAP, TTI1, BACH1, F2RL1, MOSMO, RNF13, ISG20L2, CLPTM1, MTPN, TMEM267, TENT2, ABHD5, NUFIP2, SUPT4H1,
BTG3, ANP32E, ACVR1B, LRIF1, CHCHD1, MIER3, LIN7C, SF3B1, CEP290, XPO4, OXA1L, LBR, HMGA2, EEF2, MCM3, YY1, ZNF711, CCAR2, RBMS1, MIS12, TUBGCP2, IPO7, EIF5, DR1, SRSF10,
GLO1, CEMIP2, SLC71A2, TRIM24, RBPJ, RBBP6, ARL6IP1, CCNI, TUBB, CCND2, TFAP4, TUT1, RPS6KA1, ATXN1, RPA1, CCT8, DICER1, WDR36, GABPB2, QKI, ZNF267, RMND5A, TUBG1, MKI67, LTAP1,
PFN1, DLGAP4, EIF2B1, DDX21, PARD6B, VEZT, PTGDR, SGO2, TOR1B, UBA2, ARL8B, NRARP, REPIN1, DIAPH1, GATA6, DDX50, PPP1R3D, MSI2, NFE2L2, STK4, SP3, PCNA, PEG10, CDCA3, GTPBP2,
ZIC5, PKN2, EIF3K, SDE2, TAF9, GTF2A1, GNS, CREBZF, SENP5, ZNF526, PRRC2B, XPO7, SORT1, GPRC5A, CSTF1, UGT8, NUP107, CSNK1E, ZBTB21, COQ10B, ADNP, PPP3R1, CBX8, XPOT, MTF2,
SGMS2, RNF167, SCML1, RTN4, ELK4, PRPF8, KLHL15, RASA1, ZBTB33, IGF2BP1, SPAG1, CCSER2, TRIP13, TASOR2, SF3A3, ACAN, HSP90AB1, RAD51AP1, LINC02693, SERBP1, CNBP, NCBP3, ZNF850, THAP10, CS,
ZBTB6, ATP6AP2, SKIL, NOP56, XRCC2, SETD1B, MAP1B, RAB23, IRF2BP2, IMPDH2, SMPD4, PPP6C, HSPA8, AFTPH, ADGRL2, ZNF232, HOXA10, CBX5, MYC, ZNF644, DCAF5, SEC63, KPNB1, YWHAE, ZNF460,
VCP, TTLL12, HDGF, TOR3A, ARIH2, CCNG1, GINM1, CKAP2, RAB21, ANKRD52, PLEKHA1, DDX17, XPO1, WASL, EYA3, CDC27, MAPKAP1, CGN, SUPT5H

microRNA: hsa-miR-202-3p
